Set: ketoacidosis
Species: Homo sapiens
Database: Harmonizome dataset GeneRIF Biological Term Annotations
Description: Acidosis resulting from accumulation of ketone bodies. (Human Phenotype Ontology, HP_0001993)
Set type: biological term
Association: gene-biological term associations from literature-supported statements describing functions of genes
Measurement: association by literature curation

Genes (13):
INS, AGER, KCNJ11, IGF1, AQP2, OXCT1, CCL2, HLA-DQB1, CRP, IL1B, TNNI3, SLC16A1, ALB
